Organism: Homo sapiens
Source: ChEA3 tissue library, innate immunity
Content: genes co-expressed with the factor in samples of this tissue

Co-expressed genes (300):
PPP1R2P4, COL9A2, NT5C1A, AGT, ZNF280A, HMGA1P1, CYP19A1, OTX1, MAGEB2, NKX2-4, CITED4, CAP1, INAVA, PRR32, CCL21, C3orf80, DYNLT5, NFYC, ZMPSTE24, SHOX2, FOXE1, XAGE1A, RP11-726G23.10, ZFP69B, DCAF12L1,
AC255361.1, PCDHGA11, MLNR, HMGA1, CSPG4P13, SPNS2, TRPM8, SP9, SPA17, NOMO1, PKDCC, XAGE1B, YBX1P1, UCN2, LRRC3B, PTGS1, TMTC1, RP11-550F7.1, ADAMTS8, ROBO4, ISM1, SHANK1, APOC2, ALX4, NKX6-1,
YBX1, SQLE, DMRT3, PPT1, SMAP2, KNOP1P1, ADAMTS15, BARX1, RP11-201K10.3, SLC22A31, FOXL2, CTD-2620I22.2, GLUD2, PPFIBP1, BMP8B, HMGN2P6, ULBP2, PINLYP, AR, NTSR1, PCDHB6, VAV3, MAP3K7CL, RP5-1052I5.2, RFX8,
SATB2, ERMAP, PCM1, NBPF6, ABCC6, NBPF4, KLHL38, ADCY8, TDO2, TWIST1, SLC20A1, TBX18, DUSP9, ZNF684, TMT1B, CSPG4, RGS13, SZT2, P3H1, CMYA5, B4GALT3, PABPC4, FOXJ3, FAM91A3P, RP11-685B14.3,
MTSS1, PCDHB8, ZFP69, RPS6KA2, CARS1P2, EXO5, CPNE2, ALKAL1, PRR16, BHLHE22, KCNQ4, OXCT2, RP11-403I13.9, ULBP3, HSPB7, SPRY2, RP11-353N4.5, RLF, SLC20A2, PEX5L, PPCS, SYNJ2, LANCL3, CDK20, SPATA31F3,
HSPE1P3, SLC45A3, MSL3B, VSIG2, MEIOB, RARG, HMGN2P3, TRIT1, GABRR2, ZNF117, WIPF3, PPIE, MYEOV, TMPRSS11F, HEYL, XRCC1, DPEP1, ERLIN2, GPC3, CD109, RP11-3J10.7, FOXD1, RTL3, TBL2, EI24,
NKAIN1P1, KIF17, CTPS1, ATP8B2, ERMP1, DUSP7, PCSK6, SPATA31F2P, RAB11FIP5, RP11-314A20.1, MYO1E, KDM4A, GIPC3, SASH1, TTC29, ITGA5, CDK6, HYDIN2, RPL12P38, COX6A1P2, GGTLC4P, STK10, CARNS1, LIMS1, NKX3-2,
RASGRF1, CHCHD4P4, SLC25A24P2, PRAME, APBB1IP, RPL13AP5, KRT12, FIBCD1, PHLDA1, NOMO3, DLX4, RP11-889L3.4, NBPF22P, SPATA9, TUT7, NOMO2, CCDC144NL, VASP, TMEM215, S100A16, HDAC9, RADX, CXADRP2, TSPYL5, ENTR1P2,
RP11-488L18.6, RP11-846F4.14, FAM216B, TMEM61, PENK, TRPC5OS, FAM86B3P, MFSD2B, MEIS3P2, DOCK10, RIMS3, SH3GLB1, C5AR2, CDC42SE1, HS2ST1, HYOU1, SH3RF1, DUSP6, RP1-39G22.4, TXNP5, FBXO28, KCNIP2, XK, RP11-488L18.4, PDE1B,
NOS2, LASP1, INPP4B, DMRTA2, WDR26, PCDH20, MMP14, HDGF, NT5E, USP2, TRNP1, MFSD2A, SUN2, SLC39A14, NID1, ABHD17AP5, CHSY1, FABP5P7, TACC2, SMYD3, GABRG2, ADRB1, MBP, MARVELD1, MCFD2,
FXYD6P2, SYT3, TAF5L, RP11-244F12.1, SRF, NRGN, RHBDF1, AC243587.1, HMGN2P5, TNNI3K, FBXO32, CALN1, CDK19, TRAC, TNS3, MACROH2A1, SACK1H, ADPRHL1, THAP12P3, ATP6V1B1, MID1IP1, HMGN2P15, MLXIPL, ADAM17, PFKFB4,
CLCNKA, SLC41A1, FAR2, ZNF697, CBS, HMGA1P5, TREML1, SLITRK4, RASA1, ABCC6P2, ARHGAP30, ZNF281, SCMH1, NOL6, RP11-347H15.1, WHRN, MTND2P28, PTGES3L-AARSD1, ALCAM, MSN, HECA, RECK, POLR3D, KB-1090H4.2, C6orf120

Transcription factor: DMRT2 (doublesex and mab-3 related transcription factor 2)
